# non-Hodgkin lymphoma

Organism: Xenopus tropicalis
Source: Alliance of Genome Resources disease annotations
Evidence codes: IEA electronic annotation

A lymphoma that is characterized as any kind of lymphoma except Hodgkin's lymphoma.

Associated genes (38):
- tmem260 (transmembrane protein 260): implicated via orthology, IEA based on TMEM260 (Hsa)
- LOC100494903 (intercellular adhesion molecule 5): marker via orthology, IEA based on ICAM1 (Hsa)
- fcrlb (Fc receptor like B): implicated via orthology, IEA based on FCGR2A (Hsa)
- cd40 (CD40 molecule, TNF receptor superfamily member 5): implicated via orthology, IEA based on CD40 (Hsa)
- mtss1 (metastasis suppressor 1, gene 1): implicated via orthology, IEA based on Mtss1 (Mmu)
- LOC116406860 (Fc receptor-like protein 3): implicated via orthology, IEA based on FCGR2A (Hsa)
- s1pr2 (sphingosine-1-phosphate receptor 2): implicated via orthology, IEA based on S1pr2 (Mmu)
- LOC101732506 (perforin-1): implicated via orthology, IEA based on PRF1 (Hsa)
- igf2r (insulin like growth factor 2 receptor): marker via orthology, IEA based on IGF2R (Hsa)
- ephx1 (epoxide hydrolase 1, microsomal (xenobiotic)): implicated via orthology, IEA based on EPHX1 (Hsa)
- LOC116406858 (high affinity immunoglobulin gamma Fc receptor I-like): implicated via orthology, IEA based on FCGR2A (Hsa)
- LOC100494743 (intercellular adhesion molecule 5): marker via orthology, IEA based on ICAM1 (Hsa)
- gpx1 (glutathione peroxidase 1): implicated via orthology, IEA based on GPX1 (Hsa)
- atr (ATR serine/threonine kinase): implicated via orthology, IEA based on MEC1 (Sce)
- pon2 (paraoxonase 2): implicated via orthology, IEA based on PON1 (Hsa)
- LOC100494460 (Fc receptor-like protein 2): implicated via orthology, IEA based on FCGR2A (Hsa)
- ccnd1 (cyclin D1): implicated via orthology, IEA based on CCND1 (Hsa)
- ctla4 (cytotoxic T-lymphocyte associated protein 4): implicated via orthology, IEA based on CTLA4 (Hsa)
- bcl10 (BCL10, immune signaling adaptor): implicated via orthology, IEA based on BCL10 (Hsa)
- malt1 (MALT1 paracaspase): implicated via orthology, IEA based on MALT1 (Hsa)
- hdac9 (histone deacetylase 9): implicated via orthology, IEA based on HDAC9 (Hsa)
- anxa7 (annexin A7): marker via orthology, IEA based on ANXA7 (Hsa)
- LOC100493300 (perforin-1): implicated via orthology, IEA based on PRF1 (Hsa)
- LOC100493140 (perforin-1): implicated via orthology, IEA based on PRF1 (Hsa)
- mtrr (5-methyltetrahydrofolate-homocysteine methyltransferase reductase): implicated via orthology, IEA based on MTRR (Hsa)
- fcgr1 (Fc receptor, IgG, high affinity I): implicated via orthology, IEA based on FCGR2A (Hsa)
- rad54l (RAD54 like): implicated via orthology, IEA based on RAD54L (Hsa)
- cd79b (CD79b molecule): implicated via orthology, IEA based on CD79B (Hsa)
- kmt2a (lysine methyltransferase 2A): implicated via orthology, IEA based on KMT2A (Hsa)
- fcrla (high affinity immunoglobulin gamma Fc receptor I): implicated via orthology, IEA based on FCGR2A (Hsa)
- LOC100494132 (Fc receptor-like protein 6): implicated via orthology, IEA based on FCGR2A (Hsa)
- XB5960289 (provisional ortholog of Fc receptor like 4): implicated via orthology, IEA based on FCGR2A (Hsa)
- LOC100489487 (perforin-1): implicated via orthology, IEA based on PRF1 (Hsa)
- LOC105946059 (epoxide hydrolase 1): implicated via orthology, IEA based on EPHX1 (Hsa)
- prf1 (perforin 1): implicated via orthology, IEA based on PRF1 (Hsa)
- casp10 (caspase 10): implicated via orthology, IEA based on CASP10 (Hsa)
- rad54b (RAD54 homolog B): implicated via orthology, IEA based on RAD54B (Hsa)
- prf1.2 (perforin 1 gene 2): implicated via orthology, IEA based on PRF1 (Hsa)

Further genes annotated to more specific terms (215):
abcg2, abl1, ace, aicda, akr1c2, akr1c3, akr1c4, alb, apoe, atp6v1b1, atp6v1b2, azgp1 (provisional), b2m, bcl11a, bcl2, bcl2l10, bcl2l2, bcl6, birc2, brd2, btk, calr, card11, cbl, cbx7,
ccdc50, ccl20, ccl20.2, ccl20a, ccn1, ccnd2, ccr6, cd22, cd274, cd40lg, cd68, cd80, cd86, cdkn1a, cdkn2b, cfh, cfhr5, clu, cntn2, cxcr4, cyp1a1, cyp3a4, cyp3a4.2, cyp3a5, dicer1,
dis3, dkc1, dmbt1l, dnmt3a, dot1l, dsg2, eng, ercc1, ercc2, exosc2, ezh2, f13a1, f3, fas, faslg, fgfr1, fgg, flt3, foxp3, fto, gpx3, gstm1, gstt1, hif1a, hk1,
ier3, ifng, ikzf1, il10, il18, il1b, il21r, il4r, il6, irf4, irf8, jak1, jak3, junb, kdm2b, kdsr, kras, lgals1, lgals1.2, lgals1.3, lgals1.4, lig4, LOC100486598, LOC100487054, LOC100487846,
LOC100488536, LOC100490385, LOC100490728, LOC100494106, LOC100494522, LOC100495359, LOC100495518, LOC100496716, LOC100497496, LOC100497748, LOC100497957, LOC101730710, LOC101731511, LOC101732468, LOC101733893, LOC105946938, LOC105948365, LOC116406435, LOC116409681, LOC116410450, LOC734139, lyl1, maf, met, mhc1-uaa,
mhc1-uba1.2, mhc1-uba12, mhc1-uba13, mhc1-uba13.2, mhc1-uba13.3, mhc1-uba13.4, mhc1-uba14, mhc1-uba15, mhc1-uba16, mhc1-uba16.2, mhc1-uba16.3, mhc1-uba2.2, mhc1-uba4, mhc1-uba5, mhc1-uba6, mhc1-uba7.2, mhc1-uba7.3, mhc1-uba7.4, mhc1-uba7.5, mhc1-uba7.6, mhc1-uca, mhc1-uda, mhc2-daa, mhc2-dab, mki67,
mr1l, ms4a1, mthfr, mtr, myb, myc, myd88, nbn, nefh, nfatc2, nfkbia, nono, notch1, notch2, nox1, nqo1, nras, nup98, pdgfra, pecam1, phf6, prdm1, ranbp2, rarres1, rbp1,
rc3h1, robo1, rpl10, rpl11, rpl5, rragc, rragd, sdc1, setd2, smurf2, sod2, sparc, stat3, stat3.2, stat4, stat5b, svep1l, tert, tgfb1, thbd, tlx1, tnf, tnfrsf10b, tnfrsf17, tnfsf13,
tp53, tyms, vegfa, vegfb, vma21, XB5769266, XB5895996, xdh, xpo5, xpo5.2, xrcc1, xrcc3, xrcc4, xrcc5, zeb2

Identifier: DOID:0060060
Synonyms: diffuse lymphoma; diffuse lymphomas; diffuse mixed cell lymphoma; diffuse mixed-cell lymphomas; diffuse mixed small and large cell lymphoma; Diffuse Small Cleaved Cell Lymphoma
Parent terms: is a lymphoma
Child terms with annotated genes: T-cell non-Hodgkin lymphoma (65); B-cell lymphoma (196)
